GO term: positive regulation of initiation of premeiotic DNA replication
Species: Candida parapsilosis CDC317
Database: Gene Ontology annotations
Description: Any process that activates or increases the frequency, rate or extent of initiation of premeiotic DNA replication.
Identifier: GO:1904514
Synonyms: positive regulation of premeiotic DNA replication initiation; up regulation of initiation of premeiotic DNA replication; up regulation of premeiotic DNA replication initiation; up-regulation of initiation of premeiotic DNA replication; up-regulation of premeiotic DNA replication initiation; upregulation of initiation of premeiotic DNA replication
Parent terms: is a positive regulation of nuclear cell cycle DNA replication; is a positive regulation of DNA-templated DNA replication initiation; is a regulation of initiation of premeiotic DNA replication; is a positive regulation of reproductive process
Regulates: positively regulates meiotic DNA replication initiation
Aspect: biological process
Evidence codes: IEA electronic annotation

Genes annotated directly: acts upstream of or within, IEA (4):
CPAR2_406290, CDC28, TEL1, MEC1
